supercoiled DNA binding
Saccharomyces cerevisiae S288C, Gene Ontology annotations

Binding to supercoiled DNA. For example, during replication and transcription, template DNA is negatively supercoiled in the receding downstream DNA and positively supercoiled in the approaching downstream DNA.

Identifier: GO:0097100
Parent terms: is a double-stranded DNA binding
Aspect: molecular function
Evidence codes: IMP mutant phenotype

Genes annotated directly (1):
- HHO1 (histone H1): enables, IMP PMID:14654695
